Organism: Homo sapiens
Source: Enrichr library ARCHS4 IDG Coexp
Set type: genes whose expression correlates most with the named gene across public RNA-seq samples
Resource: http://amp.pharm.mssm.edu/archs4

Genes (299):
COL5A2, WWP1, ALG1L2, GYPB, CCDC117, B4GALT4, AFG2A, RPS3AP24, BPNT2, PSMC1P9, EFCAB8, RP11-142L4.2, HERC2P8, MIMS1, BEX3, AC092646.2, CCNG1, PPP1CB, PRPF40A, ZIK1P1, BNIP2, ZNF556, RP11-58A11.2, ERBB4, WASF4P,
NCAPG, DCPH1, DAB1, UNC93B6, HPRT1, OR52A1, FREM1, SUMO1, RP11-14C10.2, ROR2, PHACTR2, ST8SIA4, DSPP, RP11-956A19.1, RIPPLY1, GS1-466O4.2, PELI2, CTC-535M15.1, ZNF445, CDX4, RPS6KA5, ST8SIA1, RP11-1348G14.1, NUDT15, SLC39A10,
SLC35A3, SLED1, MDH1, C18orf54, AKIP1, G3BP1, KYAT3, STK26, OR5E1P, CRIPTO, P3H2, NTS, LDB2, SENP7, PABPC4L, CAPZA1, FABP5, SAR1A, GOLT1B, RPL22P18, RP11-159H10.1, GTF2H2B, RP11-364B6.2, KLF8, SOWAHD,
CNTNAP2, SLC9B1, EOGT, CRIPTO3, HNRNPH1, IDH1, CRPPA, RPS3AP34, CTB-147C22.3, HTR1E, RP11-101O6.2, DAP3P2, RP11-340I6.6, FAM86GP, DHODH, FZD7, ABCC9, FSHR, KPNA5, MROH2B, GABRP, TUBB8P11, KLHL33, GYG1P1, HMGN2P28,
TBC1D8B, DHFRP1, DIPK2A, FERMT2, VDAC1P2, BMPER, RP11-758I14.3, CHCHD4P3, ZIC3, GATA6, PLSCR2, MAGEB3, IGDCC4, ZKSCAN3, CNKSR3, NEK5, EIF2S3, GSTO1, NMD3, FAM234B, RFPL2, SOX17, MS4A3, FST, DCUN1D1,
SUB1P4, PSMA2, RPL31P58, MAGEB17, PPP2R5C, SLC44A1, ADAMTS4, PCNP, CDC42, SKIL, C6orf62, CTD-2302E22.1, RDX, CCDC81, SH3GL1P2, AP4S1, EFCAB9, NKX6-3, TTC39B, MCF2L2, IL10, KLHL4, UBBP5, APLNR, KRT223P,
EEF1A1P20, R3HDM2P2, SLC71A1, LAPTM4B, TSPAN12, TSPAN2, MYOCD, SERHL2, HSD17B4, RP11-540B6.3, SNX16, MRPL22, BMP4, DNAJC15, RBBP4, DCAF12L1, PIGHP1, MASTL, YIPF4, CTD-2063L20.1, PBOV1, IBA57, RP11-113C12.4, OXTR, PSMD14,
PDZPH1P, ERI2, DCP2, FGD6, RHOBTB3, FANCL, ZMPSTE24, PAN3, TMTC3, SPCS3, SNX18P9, GPR83, EOMES, WNT3, RPS4XP15, CHEK2, CTD-3105H18.14, GRPR, BAG4, CYP26A1, ORC4, PRSS35, CENPK, DIAPH3, EML4,
C1GALT1, HROB, AP000436.4, MEPE, HIGD1A, HAT1, TSPY2, AP005901.1, PCGF6, SC5D, KIN, RP11-77H9.1, YWHAZ, AP1S2, URGCP-MRPS24, DUX4L9, CNOT7, HERC2P5, PHB1P15, BX255923.2, RAP2C, C1orf105, PLPP4, IPO7P2, PLSCR5,
CALCR, MCTS2, NUP50, RTCA, CAMK2D, CTD-2194F4.2, TBL1XR1, CER1, RP11-165N19.2, LGR5, TCEAL9, SACM1L, BTF3P2, LYPLA1, STEAP1B, HAND1, ORC6, RPS17P1, CD1D, RPL6P8, RPL18A, DIAPH2, RP11-481A20.10, CENPH, SMAD2,
RP11-332L8.1, MYCT1, PTH2R, DKK4, ACSS3, MORF4L1, SDCBP, LYZ, GYPE, PUM3, SHOX2, PLSCR1, STRN3, HAS2, CTD-2311M21.2, ISOC1, SUMO1P3, PRTG, RP11-403P14.1, MOSPD1, MIS18BP1, SERINC5, MRPL58, EIF3EP1, MTND4P14,
LZTS1, NAA15, GAPDHP74, RTEL1P1, MIXL1, ARMC10P1, DBIL5P2, TCEAL8, OLA1P2, PTPN14, AKR1B10P2, AL590763.16, AC027612.4, ACOX3, COL6A4P2, BZW1, OVCH2, SNHG33, ADCY10, NMNAT1P3, RBMS2P1, OSTC, RFPL3, AC019084.7

Gene list: PSKH2 IDG kinase ARCHS4 coexpression
